Organism: Homo sapiens
Source: DSigDB
Evidence: PubChem bioassay activity

Targets (3):
- FGF22 (fibroblast growth factor 22)
- LARGE1 (LARGE xylosyl- and glucuronyltransferase 1)
- TDP1 (tyrosyl-DNA phosphodiesterase 1): Potency 23.1093 uM; Potency 25.929 uM

Compound: 4-[3-(4-CHLOROPHENYL)-1H-PYRAZOL-5-YL]PIPERIDINE
